Organism: Homo sapiens
Source: Probes & Drugs

Targets (7):
- PRKAA1 (protein kinase AMP-activated catalytic subunit alpha 1): biochemical pActivity 5.72
- PRKAG2 (protein kinase AMP-activated non-catalytic subunit gamma 2): biochemical pActivity 5.72
- PRKAA2 (protein kinase AMP-activated catalytic subunit alpha 2): biochemical pActivity 5.72
- PRKAG1 (protein kinase AMP-activated non-catalytic subunit gamma 1): biochemical pActivity 5.72
- PRKAB1 (protein kinase AMP-activated non-catalytic subunit beta 1): biochemical pActivity 5.72
- PRKAB2 (protein kinase AMP-activated non-catalytic subunit beta 2): biochemical pActivity 5.72
- PRKAG3 (protein kinase AMP-activated non-catalytic subunit gamma 3): biochemical pActivity 5.72

Compound: IMM-H007
